# dystrophies primarily involving the retinal pigment epithelium

Organism: Homo sapiens
Source: Alliance of Genome Resources disease annotations
Evidence codes: IEA electronic annotation

Associated genes (1):
- CRYBA1 (crystallin beta A1): implicated via orthology, IEA based on Cryba1 (Rno)

Further genes annotated to more specific terms (4):
- PRPH2 (peripherin 2)
- HTRA1 (HtrA serine peptidase 1)
- CTNNA1 (catenin alpha 1)
- MAPKAPK3 (MAPK activated protein kinase 3)

Identifier: DOID:14252
Parent terms: is a fundus dystrophy
Child terms with annotated genes: patterned macular dystrophy (4)
